sebum
Homo sapiens, Harmonizome dataset TISSUES Text-mining Tissue Protein Expression Evidence Scores

Fatty lubricant matter secreted by sebaceous glands of the skin. (BRENDA Tissue and Enzyme Source Ontology, BTO_0001981)

Set type: tissue
Association: protein-tissue associations from automated text-mining of biomedical literature
Measurement: association by text-mining

Genes (93):
AWAT1, MC5R, KLHL41, HAUS1, AR, MARCHF4, SHBG, SOCS5, DEFB104A, RDH16, NT5C3A, CDC42EP3, ST20, DGAT1, TRAK1, HRNR, FLG, SREBF1, SULT2A1, PMP2, EPN1, EPGN, FADS2, TLR2, IGF1,
CERS4, CERS6, LORICRIN, NAGPA, PPARA, SCD, MUSTN1, IL1A, WAC, PLOD1, CRABP2, IVL, TSNAX, FA2H, DEFB104B, CTSV, NPS, CD109, ALOX15B, RPL22, KRT10, DEFB4A, ZMYND10, SARS1, RPL5,
FBXO17, LRIG1, MC1R, CYP2R1, CASP14, NR2F1, APOC1, KLK5, PLIN1, FABP5, MYL1, SQLE, INS, PPARG, DGAT2, FABP4, HSD17B1P1, POMC, LRP8, PCYT1A, NEXN, DRD1, HSD17B2, GK, COASY,
KLK6, KLF6, NR2F2, MS4A2, KLK15, ESR2, EXT1, NR1H3, DEFB1, SERPINA2, DBI, AMACR, CST4, EIF4G2, EGFR, BTC, IGF1R, FCER2
